# Naive B cell, Lung, Lung Cancer

Organism: Homo sapiens
Source: CellMarker 2.0
Tissue: Lung
Condition: Lung Cancer

Marker genes (5):
- CD19 (CD19 molecule): review (PMID 35126365)
- CD22 (CD22 molecule): review (PMID 35126365)
- CD83 (CD83 molecule): review (PMID 35126365)
- MS4A1 (membrane spanning 4-domains A1): reported as CD20; review (PMID 35126365)
- TCL1A (TCL1 family AKT coactivator A): review (PMID 35126365)

Cell Ontology: CL:0000788
Papers: Single-Cell RNA Sequencing in Lung Cancer: Revealing Phenotype Shaping of Stromal Cells in the Microenvironment. Frontiers in immunology 2022 (PMID 35126365)
